autosomal recessive nonsyndromic deafness
Rattus norvegicus, Alliance of Genome Resources disease annotations

A nonsyndromic deafness characterized by an autosomal recessive inheritance mode.

Identifier: DOID:0050565
Synonyms: autosomal recessive deafness; AUTOSOMAL RECESSIVE NON-SYNDROMIC SENSORINEURAL DEAFNESS TYPE DFNB; NON-SYNDROMIC AUTOSOMAL RECESSIVE HEARING LOSS
Parent terms: is a nonsyndromic deafness; is a autosomal recessive disease; is a sensorineural hearing loss
Child terms with annotated genes: autosomal recessive nonsyndromic deafness 125 (1); autosomal recessive nonsyndromic deafness 122 (1); autosomal recessive nonsyndromic deafness 123 (1); autosomal recessive nonsyndromic deafness 117 (1); autosomal recessive nonsyndromic deafness 119 (1); autosomal recessive nonsyndromic deafness 120 (1); autosomal recessive nonsyndromic deafness 121 (1); autosomal recessive nonsyndromic deafness 124 (1); autosomal recessive nonsyndromic deafness 106 (1); autosomal recessive nonsyndromic deafness 107 (1); autosomal recessive nonsyndromic deafness 108 (1); autosomal recessive nonsyndromic deafness 101 (1); autosomal recessive nonsyndromic deafness 102 (1); autosomal recessive nonsyndromic deafness 103 (1); autosomal recessive nonsyndromic deafness 104 (1); autosomal recessive nonsyndromic deafness 12 (1); autosomal recessive nonsyndromic deafness 15 (1); autosomal recessive nonsyndromic deafness 16 (1); autosomal recessive nonsyndromic deafness 18A (1); autosomal recessive nonsyndromic deafness 18B (1); autosomal recessive nonsyndromic deafness 1A (3); autosomal recessive nonsyndromic deafness 1B (1); autosomal recessive nonsyndromic deafness 2 (1); autosomal recessive nonsyndromic deafness 21 (1); autosomal recessive nonsyndromic deafness 22 (1); autosomal recessive nonsyndromic deafness 23 (1); autosomal recessive nonsyndromic deafness 24 (1); autosomal recessive nonsyndromic deafness 25 (1); autosomal recessive nonsyndromic deafness 26 (1); autosomal recessive nonsyndromic deafness 28 (1); autosomal recessive nonsyndromic deafness 29 (1); autosomal recessive nonsyndromic deafness 3 (1); autosomal recessive nonsyndromic deafness 30 (1); autosomal recessive nonsyndromic deafness 31 (1); autosomal recessive nonsyndromic deafness 32 (2); autosomal recessive nonsyndromic deafness 35 (1); autosomal recessive nonsyndromic deafness 36 (2); autosomal recessive nonsyndromic deafness 37 (1); autosomal recessive nonsyndromic deafness 39 (1); autosomal recessive nonsyndromic deafness 4 (3); autosomal recessive nonsyndromic deafness 42 (1); autosomal recessive nonsyndromic deafness 44 (1); autosomal recessive nonsyndromic deafness 48 (1); autosomal recessive nonsyndromic deafness 49 (1); autosomal recessive nonsyndromic deafness 53 (1); autosomal recessive nonsyndromic deafness 59 (1); autosomal recessive nonsyndromic deafness 6 (1); autosomal recessive nonsyndromic deafness 61 (1); autosomal recessive nonsyndromic deafness 63 (1); autosomal recessive nonsyndromic deafness 66 (1); autosomal recessive nonsyndromic deafness 67 (3); autosomal recessive nonsyndromic deafness 68 (1); autosomal recessive nonsyndromic deafness 7 (1); autosomal recessive nonsyndromic deafness 70 (1); autosomal recessive nonsyndromic deafness 74 (1); autosomal recessive nonsyndromic deafness 76 (1); autosomal recessive nonsyndromic deafness 77 (1); autosomal recessive nonsyndromic deafness 79 (1); autosomal recessive nonsyndromic deafness 8 (1); autosomal recessive nonsyndromic deafness 84A (1)
Evidence codes: IEA electronic annotation

Associated genes (3):
- Clrn2 (clarin 2): implicated via orthology, IEA based on clrn2 (Dre)
- Cdh23 (cadherin-related 23): implicated via orthology, IEA based on CDH23 (Hsa)
- Atp6v1b1 (ATPase H+ transporting V1 subunit B1): implicated via orthology, IEA based on Atp6v1b1 (Mmu)

Further genes annotated to more specific terms (90):
Stx4, Serpinb6el1, Espn, Esrp1, Ush1c, Tspear, Lhfpl3, Foxi1, Lhfpl5, Kars1, Gjb2, Wbp2, Met, Kcnj10, Triobp, Ceacam16, Eps8l2, Pjvk, Tmc1, Myo7a, Nars2, Serpinb6e, Gipc3, Tbc1d24, Afg2b,
Cldn14, Loxhd1, Myo3a, Otoa, Slc26a5, Pcdh15, Esrrb, Grb2, Cdc14a, Ppip5k2, Syne4, Tmem132e, Otog, Tmtc4, Cdc14b, Eps8, Clic5, Spns2, Pdzd7, Pnpt1, Coch, Slc26a4, Hgf, Gjb6, Serpinb6a,
Adcy1, Otof, Col11a2, Serpinb6b, Espnl, Mpzl2, Myo6, Tmprss3, Grxcr1, Strc, Grap, Marveld2, Ror1, Ptprq, Dcdc2a, Cabp2, Pkhd1l1, Tecta, Ildr1, Tomt, Ripor2, Gab1, Otogl, Msrb3, Tprn,
Elmod3, Tmie, Gjb3, Bdp1, Myo15a, Whrn, Grxcr2, Cib2, Gas2, Lhfpl4, S1pr2, Gpr156, Rdx, Minar2, Cldn9
